Organism: Rattus norvegicus
Source: Gene Ontology annotations
Aspect: biological process
Evidence codes: ISO sequence orthology

Genes annotated directly: acts upstream of or within, ISO (9):
Cd2ap, Dvl1, Hdac6, Igsf3, Nfix, Nin, Septin7, Spg21, Zeb2

Genes annotated directly: involved in, ISO (4):
- Efna5 (ephrin A5)
- Npr2 (natriuretic peptide receptor 2)
- Prkg1 (protein kinase cGMP-dependent 1)
- Bdnf (brain-derived neurotrophic factor)

Further genes annotated to more specific terms (2):
- Cobl (cordon-bleu WH2 repeat protein)
- App (amyloid beta precursor protein)

GO term: collateral sprouting
The process in which outgrowths develop from the shafts of existing axons.
Identifier: GO:0048668
Parent terms: is a developmental cell growth; is a developmental growth involved in morphogenesis; part of axonogenesis
Child terms with annotated genes: collateral sprouting in absence of injury (2)
